# tRNA splicing, via endonucleolytic cleavage and ligation

Organism: Macaca mulatta
Source: Gene Ontology annotations
Aspect: biological process
Evidence codes: IBA biological aspect of ancestor; IEA electronic annotation

Splicing of tRNA substrates via recognition of the folded RNA structure that brings the 5' and 3' splice sites into proximity and cleavage of the RNA at both the 3' and 5' splice sites by an endonucleolytic mechanism, followed by ligation of the exons.

Genes annotated directly (2):
- TRPT1 (tRNA phosphotransferase 1): involved in, IBA
- CLP1 (cleavage factor polyribonucleotide kinase subunit 1): involved in, IEA; IBA

Genes annotated directly: involved in, IBA; IEA (5):
DDX1, RTCB, RTRAF, TSLIG1, TSLIG2

Genes annotated directly: involved in, IEA (4):
- TSEN15 (tRNA splicing endonuclease subunit 15)
- TSEN2 (tRNA splicing endonuclease subunit 2)
- TSEN34 (tRNA splicing endonuclease subunit 34)
- TSEN54 (tRNA splicing endonuclease subunit 54)

Further genes annotated to more specific terms (1):
PYROXD1

Identifier: GO:0006388
Parent terms: is a RNA splicing, via endonucleolytic cleavage and ligation; is a tRNA processing
Child terms with annotated genes: tRNA-type intron splice site recognition and cleavage (5); tRNA exon ligation (3)
